HIST1H2BF
Homo sapiens, miEAA, miRTarBase mature

microRNAs (42):
- hsa-miR-1225-5p
- hsa-miR-1229-5p
- hsa-miR-1276
- hsa-miR-1293
- hsa-miR-145-5p
- hsa-miR-1470
- hsa-miR-22-5p
- hsa-miR-224-3p
- hsa-miR-302a-5p
- hsa-miR-3122
- hsa-miR-363-5p
- hsa-miR-3913-5p
- hsa-miR-4277
- hsa-miR-4483
- hsa-miR-450a-1-3p
- hsa-miR-450b-3p
- hsa-miR-4659a-3p
- hsa-miR-4659b-3p
- hsa-miR-4667-3p
- hsa-miR-4694-3p
- hsa-miR-4778-3p
- hsa-miR-4796-3p
- hsa-miR-5089-5p
- hsa-miR-5195-3p
- hsa-miR-5197-5p
- hsa-miR-522-3p
- hsa-miR-548az-5p
- hsa-miR-548t-5p
- hsa-miR-5584-3p
- hsa-miR-6513-5p
- hsa-miR-6728-5p
- hsa-miR-6745
- hsa-miR-6748-5p
- hsa-miR-6756-5p
- hsa-miR-6766-5p
- hsa-miR-6822-3p
- hsa-miR-760
- hsa-miR-769-3p
- hsa-miR-8057
- hsa-miR-887-5p
- hsa-miR-92b-3p
- hsa-miR-98-5p
